increased compact bone thickness
Rattus norvegicus, Rat Genome Database, Mammalian Phenotype annotations

thicker than normal superficial layer of compact bone

Identifier: MP:0004148
Synonyms: increased cortical bone thickness
Parent terms: is a abnormal compact bone thickness

Genes whose perturbation gives this phenotype (1):
- Cftr (CF transmembrane conductance regulator): PMID:29190650
